adult fan-shaped body layer 7 tangential neuron
Drosophila melanogaster, Alliance of Genome Resources curated wild-type expression

Any neuron (FBbt:00005106) that has synaptic IO throughout some fan-shaped body layer 7 (FBbt:00110655).

Identifier: FBbt:00049534
Synonyms: fan shaped neuron F7; fan-shaped neuron F7; FB7
Parent terms: is a adult dorsal fan-shaped body tangential neuron
Child terms with annotated genes: adult fan-shaped body layer 7 neuron of CP2 lineage (1)

Genes expressed here (1):
- AstA-R1 (Allatostatin A receptor 1): (adult stage, in situ reporter) PMID:34696823

Further genes annotated to more specific terms (1):
ple
